# anterior-posterior compartment boundary of the antennal disc

Organism: Drosophila melanogaster
Source: Alliance of Genome Resources curated wild-type expression

A compartment boundary that divides the antennal disc into anterior and posterior compartments.

Genes expressed here (4):
- Cul5 (Cullin 5): (third instar larval stage, RNA in situ) PMID:15712282
- cv-2 (crossveinless 2): (third instar larval stage, in situ reporter) PMID:10952893
- dpp (decapentaplegic): (larval stage, in situ reporter) PMID:7969450
- rdx (roadkill): (third instar larval stage, in situ reporter) PMID:16740475; (third instar larval stage, RNA in situ) PMID:16740475

Identifier: FBbt:00111524
Parent terms: is a anterior-posterior compartment boundary of imaginal disc; part of antennal disc
